Organism: Caenorhabditis elegans
Source: Alliance of Genome Resources disease annotations
Evidence codes: IEA electronic annotation

Associated genes (1):
- cdc-14 (Tyrosine-protein phosphatase cdc-14): implicated via orthology, IEA based on CDC14 (Sce), CDC14A (Hsa), Cdc14a (Mmu)

Disease: autosomal recessive nonsyndromic deafness 32
An autosomal recessive nonsyndromic deafness that is characterized by prelingual onset with severe to profound, stable hearing loss and male infertility in some affected men that has material basis in mutation in the CDC14A gene on chromosome 1p21.2.
Identifier: DOID:0110491
Synonyms: autosomal recessive deafness 105; autosomal recessive deafness 32; autosomal recessive deafness 32, with or without immotile sperm; autosomal recessive nonsyndromic deafness 105; AUTOSOMAL RECESSIVE NONSYNDROMIC HEARING LOSS 32; CDC14A-RELATED CONDITION
Parent terms: is a autosomal recessive nonsyndromic deafness
